Organism: Homo sapiens
Source: Harmonizome dataset TargetScan Predicted Conserved microRNA Targets
Set type: microRNA
Association: target gene-microRNA associations predicted using conserved miRNA seed sequences
Measurement: association by computational motif search

Genes (127):
- RPS6KA3 (ribosomal protein S6 kinase A3)
- USP8 (ubiquitin specific peptidase 8)
- GRIA2 (glutamate ionotropic receptor AMPA type subunit 2)
- LPO (lactoperoxidase)
- GLE1 (GLE1 RNA export mediator)
- DST (dystonin)
- TPP1 (tripeptidyl peptidase 1)
- U2SURP (U2 snRNP associated SURP domain containing)
- ZIC3 (Zic family zinc finger 3)
- BCL11A (BCL11 transcription factor A)
- TBX5 (T-box transcription factor 5)
- WDR82 (WD repeat domain 82)
- PDP2 (pyruvate dehydrogenase phosphatase catalytic subunit 2)
- VAMP2 (vesicle associated membrane protein 2)
- ZNF396 (zinc finger protein 396)
- RBMS2 (RNA binding motif single stranded interacting protein 2)
- PIP4P1 (phosphatidylinositol-4,5-bisphosphate 4-phosphatase 1)
- ZNF24 (zinc finger protein 24)
- RBM39 (RNA binding motif protein 39)
- GPX6 (glutathione peroxidase 6)
- MARCKSL1 (MARCKS like 1)
- ATXN1 (ataxin 1)
- SMARCA5 (SNF2 related chromatin remodeling ATPase 5)
- C3orf62 (chromosome 3 open reading frame 62)
- RABL3 (RAB, member of RAS oncogene family like 3)
- CDKN1B (cyclin dependent kinase inhibitor 1B)
- PIH1D2 (PIH1 domain containing 2)
- THAP3 (THAP domain containing 3)
- HS3ST4 (heparan sulfate-glucosamine 3-sulfotransferase 4)
- CEP68 (centrosomal protein 68)
- CNTFR (ciliary neurotrophic factor receptor)
- SFTPB (surfactant protein B)
- DCUN1D5 (defective in cullin neddylation 1 domain containing 5)
- TMEM164 (transmembrane protein 164)
- E2F3 (E2F transcription factor 3)
- NLK (nemo like kinase)
- SLC4A4 (solute carrier family 4 member 4)
- TRAM2 (translocation associated membrane protein 2)
- ATXN10 (ataxin 10)
- ADPRH (ADP-ribosylarginine hydrolase)
- CLASP1 (cytoplasmic linker associated protein 1)
- MAVS (mitochondrial antiviral signaling protein)
- CSRNP2 (cysteine and serine rich nuclear protein 2)
- TLK2 (tousled like kinase 2)
- HCFC1 (host cell factor C1)
- VANGL2 (VANGL planar cell polarity protein 2)
- GAB2 (GRB2 associated binding protein 2)
- CHURC1 (churchill domain containing 1)
- LCOR (ligand dependent nuclear receptor corepressor)
- ZYG11B (zyg-11 family member B, cell cycle regulator)
- EML2-AS1 (EML2 antisense RNA 1)
- CHST11 (carbohydrate sulfotransferase 11)
- IVD (isovaleryl-CoA dehydrogenase)
- PPFIA4 (PPFI scaffold protein A4)
- SYNCRIP (synaptotagmin binding cytoplasmic RNA interacting protein)
- ASXL2 (ASXL transcriptional regulator 2)
- DIP2C (DIP2 acetate--CoA ligase C (putative))
- CTDSP2 (CTD small phosphatase 2)
- TSC1 (TSC complex subunit 1)
- SRSF3 (serine and arginine rich splicing factor 3)
- GID4 (GID complex subunit 4 homolog)
- TDP1 (tyrosyl-DNA phosphodiesterase 1)
- SLC4A1 (solute carrier family 4 member 1 (Diego blood group))
- TOMM20 (translocase of outer mitochondrial membrane 20)
- GSK3A (glycogen synthase kinase 3 alpha)
- USP31 (ubiquitin specific peptidase 31)
- ZNF621 (zinc finger protein 621)
- GRAMD4 (GRAM domain containing 4)
- SAMD4A (sterile alpha motif domain containing 4A)
- PDP1 (pyruvate dehydrogenase phosphatase catalytic subunit 1)
- ATXN7 (ataxin 7)
- TCERG1L (transcription elongation regulator 1 like)
- MMAB (metabolism of cobalamin associated B)
- FUT9 (fucosyltransferase 9)
- TNRC6B (trinucleotide repeat containing adaptor 6B)
- GABRE (gamma-aminobutyric acid type A receptor subunit epsilon)
- CREBZF (CREB/ATF bZIP transcription factor)
- NR5A2 (nuclear receptor subfamily 5 group A member 2)
- E2F2 (E2F transcription factor 2)
- ZMYM2 (zinc finger MYM-type containing 2)
- KIF21B (kinesin family member 21B)
- EYA3 (EYA transcriptional coactivator and phosphatase 3)
- KLB (klotho beta)
- CHIC1 (cysteine rich hydrophobic domain 1)
- ARHGAP20 (Rho GTPase activating protein 20)
- IFFO2 (intermediate filament family orphan 2)
- SMARCC2 (SWI/SNF related BAF chromatin remodeling complex subunit C2)
- CAVIN1 (caveolae associated protein 1)
- FBXO27 (F-box protein 27)
- MFAP3L (microfibril associated protein 3 like)
- ZNF532 (zinc finger protein 532)
- BCL2L15 (BCL2 like 15)
- PHF6 (PHD finger protein 6)
- KCNK10 (potassium two pore domain channel subfamily K member 10)
- LRRC10B (leucine rich repeat containing 10B)
- TMC7 (transmembrane channel like 7)
- MARK2 (microtubule affinity regulating kinase 2)
- CDV3 (CDV3 homolog)
- SYT14 (synaptotagmin 14)
- PLEKHA8 (pleckstrin homology domain containing A8)
- SP3 (Sp3 transcription factor)
- SMARCD1 (SWI/SNF related BAF chromatin remodeling complex subunit D1)
- SOX11 (SRY-box transcription factor 11)
- NPAS3 (neuronal PAS domain protein 3)
- DYRK1A (dual specificity tyrosine phosphorylation regulated kinase 1A)
- SRCIN1 (SRC kinase signaling inhibitor 1)
- ELMO1 (engulfment and cell motility 1)
- GAS7 (growth arrest specific 7)
- SSR1 (signal sequence receptor subunit 1)
- SH3KBP1 (SH3 domain containing kinase binding protein 1)
- ZC3H12C (zinc finger CCCH-type containing 12C)
- GRIN3A (glutamate ionotropic receptor NMDA type subunit 3A)
- KCNN3 (potassium calcium-activated channel subfamily N member 3)
- SLC25A53 (solute carrier family 25 member 53)
- CXADR (CXADR cell adhesion molecule)
- ELAPOR1 (endosome-lysosome associated apoptosis and autophagy regulator 1)
- CYP26B1 (cytochrome P450 family 26 subfamily B member 1)
- ANKRD52 (ankyrin repeat domain 52)
- SIN3A (SIN3 transcription regulator family member A)
- MXD1 (MAX dimerization protein 1)
- SLC24A2 (solute carrier family 24 member 2)
- DPY19L3 (dpy-19 like C-mannosyltransferase 3)
- PTGR3 (prostaglandin reductase 3)
- NSD1 (nuclear receptor binding SET domain protein 1)
- SH3TC2 (SH3 domain and tetratricopeptide repeats 2)
- CPLX2 (complexin 2)
- PEG10 (paternally expressed 10)

Gene list: hsa-miR-4475
Link: http://www.targetscan.org/cgi-bin/targetscan/vert_70/targetscan.cgi?mirg=hsa-miR-4475
